microRNA set: positive regulation of transcription by glucose (GO:0046016)
Species: Rattus norvegicus
Database: miEAA, GO Annotations indirect mature

microRNAs (1):
rno-miR-133a-5p
